Organism: Homo sapiens
Source: miEAA, miRTarBase mature

microRNAs (41):
hsa-miR-6512-3p, hsa-miR-6729-5p, hsa-miR-3613-3p, hsa-miR-6720-5p, hsa-miR-939-3p, hsa-miR-4729, hsa-miR-6515-5p, hsa-miR-513c-5p, hsa-miR-6849-3p, hsa-miR-1248, hsa-miR-4793-3p, hsa-miR-661, hsa-miR-508-5p, hsa-miR-514b-5p, hsa-miR-7703, hsa-miR-371b-5p, hsa-miR-4649-5p, hsa-miR-3672, hsa-miR-5586-3p, hsa-miR-766-3p, hsa-miR-6847-3p, hsa-miR-759, hsa-miR-1468-3p, hsa-miR-7977, hsa-miR-4797-5p,
hsa-miR-4486, hsa-miR-616-5p, hsa-miR-4443, hsa-miR-4252, hsa-miR-1237-3p, hsa-miR-6868-3p, hsa-miR-650, hsa-miR-372-5p, hsa-miR-373-5p, hsa-miR-7850-5p, hsa-miR-383-3p, hsa-miR-371a-5p, hsa-miR-4524b-3p, hsa-miR-3612, hsa-miR-873-3p, hsa-miR-6864-3p

microRNA set: DEFB105A
